Organism: Homo sapiens
Source: RegNetwork

Targets (14):
- ZBTB43 (zinc finger and BTB domain containing 43)
- CBX5 (chromobox 5)
- ZNF165 (zinc finger protein 165)
- SOHLH2 (spermatogenesis and oogenesis specific basic helix-loop-helix 2)
- TRAF2 (TNF receptor associated factor 2)
- ELOB (elongin B)
- CEP70 (centrosomal protein 70)
- ELOC (elongin C)
- KRTAP4-12 (keratin associated protein 4-12)
- CALCOCO2 (calcium binding and coiled-coil domain 2)
- TRIM37 (tripartite motif containing 37)
- COIL (coilin)
- KXD1 (KxDL motif containing 1)
- DVL2 (dishevelled segment polarity protein 2)

Regulator: ELOA2 (elongin A2)
